Factor: Socs1 (suppressor of cytokine signaling 1)
Species: Mus musculus
Database: ChIP-Atlas target genes
Method: ChIP-seq peaks within 1 kb of the transcription start site, averaged over public experiments; at most 1,000 genes are listed

Genes ranked by mean peak score (1000):
Cic, Blcap, Rpl7, Rdh10, Ube2i, Ptges2, Stam, Tbl2, Carm1, Rnf40, Cfap119, Ell, Cactin, B9d2, Matcap1, Dph6, Gsk3b, Slc15a3, Nr1d1, Kdm4a, Cdk19, Tef, Csnk1g2, Vcf1, Ensa,
Mtnap1, Nme6, Gtf3c6, Snrpa, BC024978, Supv3l1, Anapc7, Mrpl11, Ice1, Pdhx, Brat1, Apip, Imp4, Vma22, Lsm4, Trappc2b, Prrc2a, Rbm15, Rnf31, Psme2, Srd5a1, Nsun2, Snrpd2, Qpctl, Arhgap11a,
Stub1, Sec14l1, Ncln, Hnrnpul1, Fbxo5, Zfpm1, Fam76b, Cep57, Aco1, Abtb1, Psmd1, Kat7, Tnrc6b, Pik3r2, Fbrs, Usp5, Cdca3, Scamp4, Atp5mg, Adat3, Mpc2, Dcaf6, Rab40c, Cnpy2, Spag7,
Khsrp, Tmed1, Mtrf1l, Slc25a25, Cox7a2l, Rps27a, Clhc1, Stk40, Hadhb, Hadha, Fam162a, Mix23, Lyrm4, Fars2, Caprin1, Ttc9c, Hnrnpul2, 9430038I01Rik, Abhd11, Rexo1, Nup85, Rita1, Ddx54, Gtf3c4, Ddx31,
Slc25a42, Exosc5, Bckdha, Sp1, Tbc1d13, Tsen34, Mboat7, Ubxn6, Hdgfl2, Rps19, Dnaaf10, Pno1, Dync1li2, Egln2, Zfp719, Manf, Ppp2r5b, Ppp2r5c, Shoc2, Rrp9, Parp3, Bbip1, Kifc2, Cyhr1, Ifrd2,
Slc35b1, Bin1, Zfp729a, Zfp661, Mrps5, Gamt, Narf, Vps26b, Ncapd3, Rbx1, Bcas3, Cnot1, Itsn1, Gadd45gip1, Cryzl1, Sh3bp4, Idi1, Tbc1d17, Akt1s1, Gtpbp2, Hspa9, Kri1, Mob3a, Izumo4, Anapc15,
Slc17a5, Grcc10, Pea15a, Actr1a, Acy1, Capn10, Tmem80, Deaf1, Dyrk1b, Mga, Zfp46, Aldh3b1, Suclg1, Pop7, Camta1, Zranb3, R3hdm1, Sec16a, Ube2s, Vmac, Selenof, Ndufa11, Hs2st1, Pard6a, Acd,
Zfp446, Swsap1, Orai2, Crlf2, Ing1, Elp5, Ctdnep1, Dcaf11, Ptprs, Ap3m1, Adk, Rnf44, Zbtb7b, Hsph1, 2410002F23Rik, Ints7, Dtl, Ciart, Fbxl19, Calm3, Pes1, Ndc1, Sars2, Mrps12, Hspa1l,
Hspa1a, Atf7, Aff1, Hnrnpa1, Cbx5, Nectin2, Rmi1, Hnrnpk, Stx5a, Tex54, Ufm1, Esrra, Dus3l, Oxnad1, Dph3, Srsf2, Mfsd11, G3bp1, Kif20a, Brd8, Zgrf1, Larp7, Aip, Tcp11l2, Sec61b,
Alg2, Upf2, Evi5l, Ppfia3, Rbbp5, Gcsh, Prkar1b, Dnaaf5, Zfp524, Tomm40, Fiz1, Ptbp1, Ino80c, Vkorc1l1, Tti2, Usp1, Ddx5, Cep95, Sertad3, Cops3, Vdac2, Ubr2, Coa7, Dnpep, Pcnt,
Hdac4, Rbm14, Gm21992, Znrf3, Zfp948, Fam168a, Slx4ip, Mkks, Mast2, Skp1, Zmym6, Mif, Mospd3, Psmd12, Trex1, Slc49a4, Tm9sf1, Alg14, Taf8, Kdg4, Zfp444, Rnf5, Slc26a6, Zbtb3, Cnksr3,
Pbld2, Hnrnph3, Eftud2, Dnaaf19, Rpl14, Polr2a, Lmna, Gsk3a, Dglucy, Fbxo47, Tmem259, Aph1b, Kdm3a, Cep120, Vars1, Gabarap, D17H6S56E-5, Rps6ka2, Phf14, Coxfa4, Mrpl52, Klf16, Gorab, Gm38396, Xpnpep3,
St13, Ttc13, Arv1, Rpl21, Laptm4a, Birc6, Herc6, 9430015G10Rik, Nme2, Zdhhc5, Smim7, Mlxip, Cish, Cep43, Wdfy4, Leng8, Nt5dc3, Tor3a, Tap1, Psmb9, Samd4b, Gmfg, Rtn4, Tcf3, Eif2s3x,
Adh5, Peak1, Hmg20a, St7, Taf6, Cnpy4, Exd1, Chp1, Bag6, Hnrnpl, 1700030J22Rik, Zc3h4, Cnot3, Zfp1, Vti1b, Snx27, Nbr1, Brca1, Sirpa, Impact, Kdm8, Zbtb8os, Rbbp4, Irgq, Pdxdc1,
Mpv17l, Cyp4v3, Vps26c, Zfp738, Cap1, Rplp2, Ifit3b, Pcna, Csde1, Mrpl54, Armc5, Zfp696, Srp54c, Srp54b, Serpini1, Pdcd10, Septin2, Hdlbp, Icam5, Eral1, Zfp788, Proser3, Hspb6, Ptrhd1, Prdm10,
Cenpo, Phf5a, Aco2, Tmem129, Tacc3, Tsacc, Immt, Cct3, Tbc1d10b, Mylpf, Maco1, Tbck, Aimp1, Wdr62, Nlk, Kcnab1, E2f3, Bid, Cyrib, Timm13, Sec11c, Cyb561d1, Ankhd1, Ahcy, Trmo,
Csf3r, Rps5, Pih1d1, Ddx42, Ccdc47, Aldh16a1, Akap8, Selenow, Hspa2, Zfp78, Mphosph9, Mtrfr, Alkbh5, Vps26a, Rap2b, St3gal3, Itih1, Ppdpf, Zfp869, Baz1b, Tarbp2, Kmt2b, Eif5a, Ttc16, Sugt1,
Ptrh1, Mlec, Foxp4, Ccdc12, Ccdc107, Cdiptos, Cdipt, Uvrag, Gpbp1l1, Fem1a, Clp1, Rpl10, Ube2q1, Hbp1, Polr1g, Chkb, Hspa1b, Trappc6a, Scpep1, Bloc1s3, Pspc1, Ipo13, Tsnaxip1, Ranbp10, Leprot,
Irf9, Slc29a2, Rras, Pfkl, P4hb, Nr3c1, Xpot, Wdr46, Pfdn6, Lrrc49, Zfp687, Hacl2, Rhbdd3, Ift22, Ewsr1, Slc27a1, Cetn3, Ap1m1, Lrp1, Ralbp1, Ifngr1, Ap2a1, Sp140, Wdr12, Slc66a2,
Ppp6r3, Carf, Pole4, Anapc5, Zfyve19, Saysd1, Dnajc17, Stam2, Lrr1, Tgif1, Rack1, Kpnb1, Ppm1b, Pip4p1, Tpp2, Wipi1, Tmed7, Eif1a, Arhgap35, Arrdc2, Ino80e, Hirip3, Dele1, Rangrf, Ppp1r15b,
Mtf1, Slc35f5, Eif3b, Pdcl, Slc16a13, Nol8, Nfkbiz, Cenpp, Tmppe, Garnl3, Yif1a, Tagap1, Ift140, Cramp1, Spop, Rab4b, Sap130, Fam53c, Zhx1, Rnh1, Mlst8, Spcs1, Glt8d1, Csrnp1, Atf7ip,
Cstf1, Aurka, Txndc12, Prr12, Dusp23, Btf3l4, Psmc5, Ftsj3, Proser1, Nhlrc3, Ubtd1, Tom1, Tmem256, Nlgn2, Mms19, H2-DMa, Brd2, Pdxk, Wdr13, Hagh, Fahd1, Yju2, Mtmr4, Rela, Lrif1,
Stip1, Oaz1, Zswim4, Spag9, Fyco1, Dact3, C87436, U2af1l4, Stk11ip, Psenen, Banp, Taf15, Sirt2, Nfkbib, Dnase2a, Odad1, Cacybp, Usp20, Polr3f, Dzank1, BC005624, Mnt, Psmd4, Pkp4, Gosr2,
Ccdc148, Trmt10a, Naa38, Mttp, Cyb5d1, Cuedc2, Brpf1, Pan2, Mis12, Klf9, Derl2, Slc25a45, Hnrnph1, Atxn7l1, Hivep1, Mex3c, Tomt, Srpra, Lamtor1, Foxred1, Tmem87b, Snx15, Tubd1, Rps6kb1, Ric8a,
Kctd9, Cdca2, Bet1l, Arl2, Ubap2, Dbp, Ddrgk1, Telo2, LOC114841036, Fkbp2, Nudt8, Gpr19, Gtf2a1, Gramd1a, Yif1b, Snrnp70, Ddb2, Clpp, Ptcd3, Polr1a, Ogfod2, Gpx1, Srgap2, Fam72a, Rabl3,
Ppp2r5a, Poc1a, Kat6b, Gtf2e1, Shpk, Relb, Nrm, Ctns, Irf2bp1, Lhpp, Timmdc1, Stard4, Msh3, Dhfr, Ptdss1, Mterf3, Ptp4a1, Cep85, Ccdc180, Wee1, Trim12a, Prrg2, Nosip, Slf2, Rprd2,
Ppat, Paics, Mad2l2, Slc43a2, Med20, Gm20517, Bysl, Polr3b, Hnrnpa2b1, Tbcb, Polr2i, Ncapd2, Nasp, Mynn, Mrpl51, Ttc14, Poldip3, Hspb7, Cand1, Alkbh7, Aldh4a1, Kmt5c, Coq7, Atp5mc1, Opa3,
Slc30a6, Frat2, Nmt1, Nfu1, Mphosph10, Mcee, Smdt1, Cd63, Pemt, Ppan, Cd40, Pgp, Sertad2, Pi4kb, Ccl3, Zcchc7, Rhoq, Prkcsh, Polr2b, Pnp, Nsun4, Noa1, Ndufs8, Mib2, Ddx39b,
Odad3, Cmc2, Cenpn, Urm1, Zmat5, Uqcr10, Trim30c, Nr1h2, Itfg2, Get3, Rps23, Klhl25, Irf5, Cep97, Rgl2, Hps3, Dnajb2, Slc25a1, Rac2, Bri3, Aph1a, Ung, Strn3, Slc1a4, Sdf4,
Ncor2, Mrpl55, Comtd1, B3galt6, A430057M04Rik, Ptpn22, Ppia, Mx2, Map3k12, Hint3, 2010315B03Rik, Zfp493, Ppp1r10, Myl12a, Mrps18b, Usp22, Cry2, Sugp2, Rap2a, Dgat2, Armc6, Ticam1, Ranbp2, Psmg4, Pou2f1,
Pmf1, Lrrc63, Lcp1, Zfp146, Top3a, Smcr8, Hps1, Bcl3, Acsl5, Zfp51, Vps35, Txnrd1, Orc6, Msto1, Ints13, Fgfr1op2, Eef1e1, Zfp868, Mgat1, Dph5, Coro1c, Med26, Ltv1, Gdpd5, Cks2,
Utp18, Ttc41, Trak2, Timm21, Thg1l, Rnls, Nudcd2, Mbtd1, Hsp90b1, Hmmr, Fkbp3, Fbxo15, Ehd1, Rrp12, Rab11fip1, Fzd2, Cdkn2aip, Wbp2, Ska2, Prr11, Cops7a, Aars1, Zswim7, Usp9x, Txn2,
Ttc19, Kctd12, Jund, Taf6l, Myh10, Kcnab3, E4f1, Denr, Abhd16a, Cryl1, Ap1g2, Ubfd1, Sp4, Mrps28, Map3k6, Gpr35, Ears2, Bcl2l12, Tut1, Msra, Ddx3x, Alg8, Zfp473, Vrk3, Txn1,
Txlna, Tmem87a, Ganc, Zfp607b, Zfp511, Zfp433, Tubgcp2, Tbkbp1, Slc25a38, Pnkd, Ogdh, Nfe2l1, Map3k10, Gm32687, Aamp, Psmb3, Atrnl1, Zfp768, Utp3, Trappc10, Sgf29, Nrde2, Ip6k1, Cd37, Sfr1,
Nr1d2, Lrrc51, Adnp2, Unc93b1, Rpp38, Nr6a1, Gm51425, Gm10509, D2hgdh, Zfp97, Riok2, Galm, Vezt, Urb1, Srsf1, Rsph3a, Pank1, Mon1b, Kdm4b, Fgd6, Urod, Rbks, Lrp8, Hectd3, Fis1,
Babam2, Psme3, Pgghg, Pcgf1, Mcm7, Kdm5a, Fdxacb1, Ap4m1, Cfap68, Zfp954, Rpl19, Ptpa, Polr3gl, Osbp, Gpr108, Atosa, Crat, Bcl7b, Zfp963, Osgep, Cdt1, Apex1, Zc3hav1, Slc5a6, Nktr,
Mesd, Hsd17b12, Dnaja3, Atraid, Zfand3, Ttll5, Trim30a, Tmem38b, Gemin4, Fntb, Erg28, Ddx21, Dcps, Dbil5, Cmss1, Caml, Usp48, Cdk2ap2, Bloc1s1, Tial1, Slc25a23, Ddx39a, Cdk20, 3110040N11Rik, Slc9d1,
Tlr6, Nat10, Hrh1, Dcun1d2, Zfp64, Trim45, Psmg2, Pon2, Pgrmc2, Nfyc, Lrpprc, Dpagt1, Cep76, Rpl36al, Mgat2, Lyrm1, Dcun1d3, Cdc45, Tmco6, Nphp3, Neurl4, Gtpbp6, Dennd6b, 2810408A11Rik, Zfp62,
Rfx1, Filip1l, Ssr4, Snd1, Ruvbl2, Idh3g, Gys1, Camk1d, Toe1, Rab5b, Ppie, Mutyh, Map3k14, Ankrd54, Psd, Pigo, Kctd7, Fbxl15, Adck1, Sh2b3, Mageb3, Ctdspl2, Slc20a1, Icam1, P2ry2,
Zfp273, Utp20, Snapc2, Setd4, Pus7l, Irak4, Cuta, Xndc1, Sirt6, Rnf121, Polr3d, Ankrd24, Wdr89, Sec24c, Rccd1, Pagr1a, Mis18bp1, Dapk3, Slc25a28, Gm33989, Armh3, Trim27, Rpn1, Gins2, Galnt11
